site of DNA damage (GO:0090734)
Danio rerio, FishEnrichr library GO Cellular Component 2018

Set type: genes annotated to a Gene Ontology cellular component

Genes (17):
rad50 mre11a vcp rpa3 polh rnf8 rbbp8 hus1 wrn smarcad1a polk rnf168 si:ch1073-147h9 rnf169 parp3 aplf smarcad1b
